# imaginal disc fusion (GO:0046528)

Organism: Drosophila melanogaster
Source: FlyEnrichr library GO Biological Process 2018
Set type: genes annotated to a Gene Ontology biological process

Genes (18):
alph, bsk, chm, Crk, Dok, hep, Jra, kay, KLHL18, Mmp2, Mnn1, msn, pcm, puc, Rab30, slpr, Src42A, Traf4
